Organism: Macaca mulatta
Source: Gene Ontology annotations
Aspect: molecular function
Evidence codes: IEA electronic annotation

Genes annotated directly: enables, IEA (10):
- ATG7 (autophagy related 7)
- MOCS3 (molybdenum cofactor synthesis 3)
- NAE1
- SAE1
- UBA1
- UBA2
- UBA3
- UBA5
- UBA6
- UBA7

GO term: ubiquitin-like modifier activating enzyme activity
Catalysis of the activation of small proteins, such as ubiquitin or ubiquitin-like proteins, through the formation of an ATP-dependent high-energy thiolester bond.
Identifier: GO:0008641
Parent terms: is a ligase activity, forming carbon-sulfur bonds; is a catalytic activity, acting on a protein; is a ATP-dependent activity
Child terms with annotated genes: ubiquitin activating enzyme activity (2); Atg12 activating enzyme activity (1); Atg8 activating enzyme activity (1); FAT10 activating enzyme activity (1); NEDD8 activating enzyme activity (2); ISG15 activating enzyme activity (1); SUMO activating enzyme activity (2); URM1 activating enzyme activity (1); UFM1 activating enzyme activity (1)
